Phelan-McDermid syndrome
Drosophila melanogaster, Alliance of Genome Resources disease annotations

A chromosomal deletion syndrome that has material basis in a deletion, translocation, ring chromosome formation or other structural change of the terminal end of chromosome 22 in the 22q13 region or a disease-causing mutation of the SHANK3 gene and that is characterized by neonatal hypotonia, absent to severely delayed speech, global developmental delay, and minor dysmorphic facial features. Most cases of 22q13.3 deletion syndrome are not inherited with 20% of cases (autosomal dominant) inherited from a parent. The deletion occurs most often as a random event during the formation of reproductive cells (eggs or sperm) or in early fetal development.

Identifier: DOID:0080354
Synonyms: 22q13.3 deletion syndrome; 22q13 deletion syndrome; chromosome 22q13.3 deletion syndrome; monosomy 22q13; monosomy 22q13 syndrome; PHMDS
Parent terms: is a chromosomal deletion syndrome
Evidence codes: IEA electronic annotation

Associated genes (2):
- CG5098 (uncharacterized protein): implicated via orthology, IEA based on Tcf20 (Mmu)
- Prosap (prosap): implicated via orthology, IEA based on SHANK3 (Hsa), Shank3 (Mmu), Shank3 (Rno)
